regulation of protein localization to cell leading edge
Homo sapiens, Gene Ontology annotations

Any process that modulates the frequency, rate or extent of protein localization to cell leading edge.

Identifier: GO:1905871
Synonyms: regulation of protein localisation in cell leading edge; regulation of protein localisation to cell leading edge; regulation of protein localization in cell leading edge
Parent terms: is a regulation of protein localization
Regulates: regulates protein localization to cell leading edge
Child terms with annotated genes: negative regulation of protein localization to cell leading edge (1); positive regulation of protein localization to cell leading edge (1)
Aspect: biological process
Evidence codes: IEA electronic annotation

Genes annotated directly (1):
- EDNRA (endothelin receptor type A): involved in, IEA

Further genes annotated to more specific terms (2):
CFL1, RIPOR2
